Organism: Mus musculus
Source: Rat Genome Database disease ontology annotations
Evidence codes: IAGP association of genotype and phenotype; ISO sequence orthology

Genes annotated directly (2):
- Krt13 (keratin 13): IAGP from MouseDO; ISO from CTD
- Krt4 (keratin 4): IAGP from MouseDO; ISO from CTD

Disease: white sponge nevus
A skin disease characterized by a defect in the normal process of keratinization of the mucosa.
Identifier: DOID:0050448
Synonyms: hereditary mucosal leukokeratoses; hereditary mucosal leukokeratosis; white sponge nevus of Cannon
Parent terms: is a Genetic Skin Diseases
Child terms with annotated genes: white sponge nevus 1 (1); white sponge nevus 2 (1)
